PRSS37 (Homo sapiens): relations recorded in curated interaction databases

PRSS37 interacts with ADGRV1 (IntAct/BioGRID) [PMID 28514442, 33961781]; AKAP1 (IntAct/BioGRID) [PMID 28514442, 33961781]; ARSK (IntAct/BioGRID) [PMID 28514442]; CD109 (IntAct/BioGRID) [PMID 28514442]; FAT1 (BioGRID) [PMID 33961781]; FAT4 (IntAct/BioGRID) [PMID 28514442]; FUT11 (IntAct/BioGRID) [PMID 28514442, 33961781]; GSK3A (IntAct/BioGRID) [PMID 30824926]; GSK3B (IntAct/BioGRID) [PMID 30824926]; LRP5 (IntAct/BioGRID) [PMID 28514442, 33961781]; LRP6 (IntAct/BioGRID) [PMID 28514442, 33961781]; MANBA (IntAct/BioGRID) [PMID 28514442, 33961781]; PCDH20 (IntAct/BioGRID) [PMID 28514442, 33961781]; UBR5 (IntAct/BioGRID) [PMID 28514442, 33961781].